# regulation of cell population proliferation (GO:0042127)

Organism: Arabidopsis thaliana
Source: miEAA, GO Annotations indirect mature

microRNAs (1):
ath-miR156a-5p
